Encephalomalacia
Homo sapiens, Human Phenotype Ontology gene annotations

Encephalomalacia is the softening or loss of brain tissue after cerebral infarction, cerebral ischemia, infection, craniocerebral trauma, or other injury.

Identifier: HP:0040197
Synonyms: Cerebral softening
Parent terms: is a Abnormal cerebral morphology

Genes with this phenotype in their diseases (16):
- ABCC6 (ATP binding cassette subfamily C member 6): Generalized arterial calcification of infancy (ORPHA:51608, very rare)
- ALX4 (ALX homeobox 4): Enlarged parietal foramina (ORPHA:60015, very rare)
- ANGPTL6 (angiopoietin like 6): Familial cerebral saccular aneurysm (ORPHA:231160, occasional)
- COL3A1 (collagen type III alpha 1 chain): Familial cerebral saccular aneurysm (ORPHA:231160, occasional)
- DNMT3A (DNA methyltransferase 3 alpha): Tatton-Brown-Rahman overgrowth syndrome (OMIM:615879)
- ENG (endoglin): Familial cerebral saccular aneurysm (ORPHA:231160, occasional)
- ENPP1 (ectonucleotide pyrophosphatase/phosphodiesterase 1): Generalized arterial calcification of infancy (ORPHA:51608, very rare)
- IARS2 (isoleucyl-tRNA synthetase 2, mitochondrial): Leigh syndrome (ORPHA:506, very rare)
- MAN2B2 (mannosidase alpha class 2B member 2): Congenital disorder of glycosylation, type 1EE (OMIM:621140, 1/1)
- MICU1 (mitochondrial calcium uptake 1): proximal myopathy with extrapyramidal signs (OMIM:615673, 1/1)
- MOCS3 (molybdenum cofactor synthesis 3): Molybdenum cofactor deficiency, type B2 (OMIM:621373, 1/1)
- MSX2 (msh homeobox 2): Enlarged parietal foramina (ORPHA:60015, very rare)
- SPOUT1 (SPOUT domain containing methyltransferase 1): neurodevelopmental disorder with poor growth, seizures, and brain abnormalities (OMIM:621154, 1/1)
- TGFBR3 (transforming growth factor beta receptor 3): Familial cerebral saccular aneurysm (ORPHA:231160, occasional)
- THSD1 (thrombospondin type 1 domain containing 1): Familial cerebral saccular aneurysm (ORPHA:231160, occasional)
- ZNFX1 (zinc finger NFX1-type containing 1): immunodeficiency 91 and hyperinflammation (OMIM:619644, 1/4)
